Pathway: histidine metabolic pathway
Species: Homo sapiens
Database: Rat Genome Database Pathway Ontology annotations
Description: Those metabolic reactions involved in the synthesis, utilization and/or degradation of histidine, an essential amino acid which can act as either a proton donor or a proton acceptor. While the synthesis and degradation pathways of histidine are present in microorganisms, histidine can be acted upon by eukaryotic enzymes. Histidine is the precursor of histamine, is involved in immune responses and also acts as a neurotransmitter.
Identifier: PW:0000051
Parent terms: is a hydrophilic amino acid metabolic pathway; is a amino acid metabolic pathway (KEGG)
Evidence codes: EXP inferred from experiment; IEA electronic annotation

Genes annotated directly: EXP from SMPDB (5):
CARNMT1, CNDP2, HARS1, HARS2, PRMT3

Genes annotated directly: EXP from SMPDB; IEA from KEGG (12):
- MAOA (monoamine oxidase A)
- FTCD (formimidoyltransferase cyclodeaminase)
- AMDHD1 (amidohydrolase domain containing 1)
- ALDH3A1 (aldehyde dehydrogenase 3 family member A1)
- UROC1 (urocanate hydratase 1)
- CNDP1 (carnosine dipeptidase 1)
- AOC1 (amine oxidase copper containing 1)
- HNMT (histamine N-methyltransferase)
- ALDH2 (aldehyde dehydrogenase 2 family member)
- HDC (histidine decarboxylase)
- HAL (histidine ammonia-lyase)
- CARNS1 (carnosine synthase 1)

Genes annotated directly: IEA from KEGG (18):
- ACY3 (aminoacylase 3)
- ALDH1A3 (aldehyde dehydrogenase 1 family member A3)
- ALDH1B1 (aldehyde dehydrogenase 1 family member B1)
- ALDH3A2 (aldehyde dehydrogenase 3 family member A2)
- ALDH3B1 (aldehyde dehydrogenase 3 family member B1)
- ALDH3B2 (aldehyde dehydrogenase 3 family member B2)
- ALDH7A1 (aldehyde dehydrogenase 7 family member A1)
- ALDH9A1 (aldehyde dehydrogenase 9 family member A1)
- ASPA (aspartoacylase)
- BUD23 (BUD23 rRNA methyltransferase and ribosome maturation factor)
- DDC (dopa decarboxylase)
- HEMK1 (HemK methyltransferase 1, mitochondrial release factors N(5)-glutamine)
- LCMT1 (leucine carboxyl methyltransferase 1)
- LCMT2 (leucine carboxyl methyltransferase 2)
- MAOB (monoamine oxidase B)
- METTL2B (methyltransferase 2B, tRNA N3-cytidine)
- METTL6 (methyltransferase 6, tRNA N3-cytidine)
- TRMT11 (tRNA methyltransferase 11)
